Organism: Homo sapiens
Source: Enrichr library Rummagene kinases
Set type: gene sets mined from supplementary tables of open-access papers
Resource: https://rummagene.com/

Genes (35):
- ACSF2 (acyl-CoA synthetase family member 2)
- ADPRM (ADP-ribose/CDP-alcohol diphosphatase, manganese dependent)
- AKR1C1 (aldo-keto reductase family 1 member C1)
- AKR1C2 (aldo-keto reductase family 1 member C2)
- AKR1C3 (aldo-keto reductase family 1 member C3)
- AKR1C4 (aldo-keto reductase family 1 member C4)
- CALCOCO1 (calcium binding and coiled-coil domain 1)
- CD55 (CD55 molecule (Cromer blood group))
- CHD2 (chromodomain helicase DNA binding protein 2)
- CORO2A (coronin 2A)
- CREB5 (cAMP responsive element binding protein 5)
- DBP (D-box binding PAR bZIP transcription factor)
- DRAM2 (DNA damage regulated autophagy modulator 2)
- DUSP10 (dual specificity phosphatase 10)
- EPAS1 (endothelial PAS domain protein 1)
- HBP1 (HMG-box transcription factor 1)
- HDAC5 (histone deacetylase 5)
- JUND (JunD proto-oncogene, AP-1 transcription factor subunit)
- KDM7A (lysine demethylase 7A)
- KLF7 (KLF transcription factor 7)
- KLHL24 (kelch like family member 24)
- LCP1 (lymphocyte cytosolic protein 1)
- LDAF1 (lipid droplet assembly factor 1)
- MBNL2 (muscleblind like splicing regulator 2)
- MXI1 (MAX interactor 1, dimerization protein)
- NR1D1 (nuclear receptor subfamily 1 group D member 1)
- PER3 (period circadian regulator 3)
- PHF21A (PHD finger protein 21A)
- TCP11L2 (t-complex 11 like 2)
- TP53INP1 (tumor protein p53 inducible nuclear protein 1)
- TPP1 (tripeptidyl peptidase 1)
- TTC39B (tetratricopeptide repeat domain 39B)
- VAT1 (vesicle amine transport 1)
- YPEL3 (yippee like 3)
- YPEL5 (yippee like 5)

Gene list: PMC8933915-12935 2022 2542 MOESM9 ESM.xlsx-unique Genes Overlap MET-SAM MET
Study: PMC8933915
